Organism: Homo sapiens
Source: Rat Genome Database disease ontology annotations
Evidence codes: IAGP association of genotype and phenotype

Genes annotated directly (1):
- GNB2 (G protein subunit beta 2): IAGP from ClinVar PMID:25741868

Further genes annotated to more specific terms (1):
PTPN11

Disease: Horner's syndrome
An autonomic neuropathy that is characterized by the classic triad of unilateral ptosis, unilateral miosis with anisocoria, and ipsilateral facial anhidrosis, resulting from unilateral paralysis of the cervical sympathetics.
Identifier: DOID:11486
Synonyms: Acquired Horner Syndrome; Bernard's Syndrome; Bernard Horner syndrome; Bernards Syndrome; Bernard Syndrome; Bernard Syndromes
Parent terms: is a autonomic neuropathy; is a syndrome; is a Miosis
Child terms with annotated genes: Horner Syndrome, Congenital (1)
